Organism: Homo sapiens
Source: DisGeNET, curated associations
Class: Disease or Syndrome

Associated genes (36):
- TACO1 (translational activator of cytochrome c oxidase I): score 0.50; CLINGEN, GENOMICS_ENGLAND; 3 papers
- COX10 (cytochrome c oxidase assembly factor heme A:farnesyltransferase COX10): score 0.40; CLINGEN; 7 papers
- COX15 (cytochrome c oxidase assembly factor COX15): score 0.40; CLINGEN; 6 papers
- SURF1 (SURF1 cytochrome c oxidase assembly factor): score 0.40; CLINGEN; 9 papers
- BCS1L (BCS1 ubiquinol-cytochrome c reductase complex chaperone): score 0.30; CLINGEN; 6 papers
- NDUFA1 (NADH:ubiquinone oxidoreductase subunit A1): score 0.30; CLINGEN; 10 papers
- NDUFA2 (NADH:ubiquinone oxidoreductase subunit A2): score 0.30; CLINGEN; 9 papers
- NDUFA9 (NADH:ubiquinone oxidoreductase subunit A9): score 0.30; CLINGEN; 5 papers
- NDUFA10 (NADH:ubiquinone oxidoreductase subunit A10): score 0.30; CLINGEN; 5 papers
- NDUFS1 (NADH:ubiquinone oxidoreductase core subunit S1): score 0.30; CLINGEN; 12 papers
- NDUFS3 (NADH:ubiquinone oxidoreductase core subunit S3): score 0.30; CLINGEN; 10 papers
- NDUFV1 (NADH:ubiquinone oxidoreductase core subunit V1): score 0.30; CLINGEN; 10 papers
- NDUFS4 (NADH:ubiquinone oxidoreductase subunit S4): score 0.30; CLINGEN; 12 papers
- NDUFS8 (NADH:ubiquinone oxidoreductase core subunit S8): score 0.30; CLINGEN; 9 papers
- NDUFV2 (NADH:ubiquinone oxidoreductase core subunit V2): score 0.30; CLINGEN; 2 papers
- PDHA1 (pyruvate dehydrogenase E1 subunit alpha 1): score 0.30; CLINGEN; 8 papers
- SDHA (succinate dehydrogenase complex flavoprotein subunit A): score 0.30; CLINGEN; 8 papers
- SUCLG1 (succinate-CoA ligase GDP/ADP-forming subunit alpha): score 0.30; CLINGEN; 9 papers
- SUCLA2 (succinate-CoA ligase ADP-forming subunit beta): score 0.30; CLINGEN; 13 papers
- SCO2 (synthesis of cytochrome C oxidase 2): score 0.30; CLINGEN; 7 papers
- LRPPRC (leucine rich pentatricopeptide repeat containing): score 0.30; CLINGEN; 8 papers
- FARS2 (phenylalanyl-tRNA synthetase 2, mitochondrial): score 0.30; CLINGEN; 7 papers
- ETHE1 (ETHE1 persulfide dioxygenase): score 0.30; CLINGEN; 10 papers
- UQCRQ (ubiquinol-cytochrome c reductase complex III subunit VII): score 0.30; CLINGEN; 2 papers
- TTC19 (tetratricopeptide repeat domain 19): score 0.30; CLINGEN; 8 papers
- PTCD3 (pentatricopeptide repeat domain 3): score 0.30; CLINGEN; 3 papers
- FOXRED1 (FAD dependent oxidoreductase domain containing 1): score 0.30; CLINGEN; 6 papers
- IARS2 (isoleucyl-tRNA synthetase 2, mitochondrial): score 0.30; CLINGEN; 4 papers
- NDUFA12 (NADH:ubiquinone oxidoreductase subunit A12): score 0.30; CLINGEN; 3 papers
- NARS2 (asparaginyl-tRNA synthetase 2, mitochondrial): score 0.30; CLINGEN; 2 papers
- SLC19A3 (solute carrier family 19 member 3): score 0.30; CLINGEN; 10 papers
- GFM2 (GTP dependent ribosome recycling factor mitochondrial GFM2): score 0.30; CLINGEN; 4 papers
- GFM1 (G elongation factor mitochondrial 1): score 0.30; CLINGEN; 6 papers
- NDUFS7 (NADH:ubiquinone oxidoreductase core subunit S7): score 0.30; CLINGEN; 7 papers
- PET100 (PET100 cytochrome c oxidase chaperone): score 0.30; CLINGEN; 4 papers
- PET117 (PET117 cytochrome c oxidase chaperone): score 0.30; CLINGEN; 3 papers

Disease: Leigh Syndrome due to Mitochondrial Complex IV Deficiency
UMLS: C1850599
